# Regulatory CD4+ T - Small Intestine

Organism: Homo sapiens
Source: Enrichr library HuBMAP ASCTplusB augmented 2022
Set type: marker genes of a cell type
Resource: https://hubmapconsortium.github.io/ccf-asct-reporter/

Genes (102):
- AC013264.1
- ADAM19 (ADAM metallopeptidase domain 19)
- ADCY7 (adenylate cyclase 7)
- AKNA (AT-hook transcription factor)
- ANKRD33B (ankyrin repeat domain 33B)
- APBA1 (amyloid beta precursor protein binding family A member 1)
- APOBEC3G (apolipoprotein B mRNA editing enzyme catalytic subunit 3G)
- ARHGAP25 (Rho GTPase activating protein 25)
- ARHGAP4 (Rho GTPase activating protein 4)
- ARHGAP9 (Rho GTPase activating protein 9)
- ARHGDIB (Rho GDP dissociation inhibitor beta)
- ARHGEF6 (Rac/Cdc42 guanine nucleotide exchange factor 6)
- C1orf216 (chromosome 1 open reading frame 216)
- CARMIL2 (capping protein regulator and myosin 1 linker 2)
- CD4 (CD4 molecule)
- CHST11 (carbohydrate sulfotransferase 11)
- CTD-2116N17.1
- CTSC (cathepsin C)
- CXCR4 (C-X-C motif chemokine receptor 4)
- CYTH4 (cytohesin 4)
- DEF6 (DEF6 guanine nucleotide exchange factor)
- DOCK10 (dedicator of cytokinesis 10)
- DOCK11 (dedicator of cytokinesis 11)
- DOCK2 (dedicator of cytokinesis 2)
- DOCK8 (dedicator of cytokinesis 8)
- DPEP2 (dipeptidase 2)
- ELMO1 (engulfment and cell motility 1)
- EMP3 (epithelial membrane protein 3 (MAM blood group))
- ERN1 (endoplasmic reticulum to nucleus signaling 1)
- ESYT1 (extended synaptotagmin 1)
- ETS1 (ETS proto-oncogene 1, transcription factor)
- EVL (Enah/Vasp-like)
- FCHO1 (FCH and mu domain containing endocytic adaptor 1)
- FCMR (Fc mu receptor)
- FMNL1 (formin like 1)
- FOXP3 (forkhead box P3)
- FURIN (furin, paired basic amino acid cleaving enzyme)
- FXYD5 (FXYD domain containing ion transport regulator 5)
- GFI1 (growth factor independent 1 transcriptional repressor)
- GMFG (glia maturation factor gamma)
- GNG2 (G protein subunit gamma 2)
- GPR132 (G protein-coupled receptor 132)
- GPR19 (G protein-coupled receptor 19)
- GPR27 (G protein-coupled receptor 27)
- GPR68 (G protein-coupled receptor 68)
- GPSM3 (G protein signaling modulator 3)
- HCLS1 (hematopoietic cell-specific Lyn substrate 1)
- IL2RG (interleukin 2 receptor subunit gamma)
- ITGB2 (integrin subunit beta 2)
- ITM2A (integral membrane protein 2A)
- JAKMIP1 (janus kinase and microtubule interacting protein 1)
- KIF21B (kinesin family member 21B)
- KLHL11 (kelch like family member 11)
- LAPTM5 (lysosomal protein transmembrane 5)
- LBH (LBH regulator of Wnt signaling pathway)
- LCP1 (lymphocyte cytosolic protein 1)
- LPXN (leupaxin)
- LRRC8C (leucine rich repeat containing 8 VRAC subunit C)
- LSP1 (lymphocyte specific protein 1)
- MAP4K1 (mitogen-activated protein kinase kinase kinase kinase 1)
- MDFIC (MyoD family inhibitor domain containing)
- MEI1 (meiotic double-stranded break formation protein 1)
- MFNG (MFNG O-fucosylpeptide 3-beta-N-acetylglucosaminyltransferase)
- MSN (moesin)
- MYO1G (myosin IG)
- NCKAP1L (NCK associated protein 1 like)
- NDST2 (N-deacetylase and N-sulfotransferase 2)
- P2RY8 (P2Y receptor family member 8)
- PDE3B (phosphodiesterase 3B)
- PDE4B (phosphodiesterase 4B)
- PDE4D (phosphodiesterase 4D)
- PHB1P9 (PHB1 pseudogene 9)
- PLEKHA2 (pleckstrin homology domain containing A2)
- PPM1M (protein phosphatase, Mg2+/Mn2+ dependent 1M)
- PREX1 (phosphatidylinositol-3,4,5-trisphosphate dependent Rac exchange factor 1)
- PRKCH (protein kinase C eta)
- PRKCQ (protein kinase C theta)
- PSTPIP1 (proline-serine-threonine phosphatase interacting protein 1)
- PTCH2 (patched 2)
- RAB39B (RAB39B, member RAS oncogene family)
- RASGRP2 (RAS guanyl releasing protein 2)
- RFTN1 (raftlin, lipid raft linker 1)
- RP11-320L11.2
- RP11-550F7.1
- SASH3 (SAM and SH3 domain containing 3)
- SELPLG (selectin P ligand)
- SEPTIN1 (septin 1)
- SH2D2A (SH2 domain containing 2A)
- SH2D3C (SH2 domain containing 3C)
- SLC2A3 (solute carrier family 2 member 3)
- SPOCK2 (SPARC (osteonectin), cwcv and kazal like domains proteoglycan 2)
- ST6GALNAC6 (ST6 N-acetylgalactosaminide alpha-2,6-sialyltransferase 6)
- TIPE2 (TNF alpha induced protein 8 like 2)
- TMEM200A (transmembrane protein 200A)
- TRAF1 (TNF receptor associated factor 1)
- TRPV2 (transient receptor potential cation channel subfamily V member 2)
- WAS (WASP actin nucleation promoting factor)
- WIPF1 (WAS/WASL interacting protein family member 1)
- ZAP70 (zeta chain of T cell receptor associated protein kinase 70)
- ZNF699 (zinc finger protein 699)
- ZNF79 (zinc finger protein 79)
- ZNF8-ERVK3-1 (ZNF8-ERVK3-1 readthrough (NMD candidate))
